# Atpaf2

Organism: Mus musculus
Source: miEAA, miRTarBase mature

microRNAs (5):
- mmu-miR-26a-5p
- mmu-miR-296-5p
- mmu-miR-329-3p
- mmu-miR-3473c
- mmu-miR-362-3p
